Compound: SBB061682
Species: Homo sapiens
Database: DSigDB
Evidence: ChEMBL activity

Targets (2):
- CYP2C19 (cytochrome P450 family 2 subfamily C member 19): AC50 7943.28 nM; Potency 7943.3 nM
- CYP2D6 (cytochrome P450 family 2 subfamily D member 6 (gene/pseudogene)): AC50 3981.07 nM; Potency 3981.1 nM
